L-amino-acid oxidase activity
Aspergillus nidulans FGSC A4, Gene Ontology annotations

Catalysis of the reaction: an L-alpha-amino acid + H2O + O2 = a 2-oxocarboxylate + H2O2 + NH4+.

Identifier: GO:0001716
Parent terms: is a primary methylamine oxidase activity
Aspect: molecular function
Evidence codes: IBA biological aspect of ancestor

Genes annotated directly (2):
- ANIA_02350 (protein sarA): enables, IBA
- ANIA_01808 (uncharacterized protein): enables, IBA
